# LIDOCAINE

Organism: Homo sapiens
Source: Probes & Drugs

Targets (23):
- SCN7A (sodium voltage-gated channel alpha subunit 7): blocker; drug target
- EGFR (epidermal growth factor receptor): antagonist
- SCN3A (sodium voltage-gated channel alpha subunit 3): biochemical pActivity 4.98
- HTR3A (5-hydroxytryptamine receptor 3A): biochemical pActivity 4.92
- MAPT (microtubule associated protein tau): biochemical pActivity 5.62
- MAPK1 (mitogen-activated protein kinase 1): biochemical pActivity 4.5
- SCN4A (sodium voltage-gated channel alpha subunit 4): blocker; biochemical pActivity 5.7
- SCN2A (sodium voltage-gated channel alpha subunit 2): blocker; biochemical pActivity 5.0
- SCN5A (sodium voltage-gated channel alpha subunit 5): blocker, inhibitor; biochemical pActivity 4.8
- SCN10A (sodium voltage-gated channel alpha subunit 10): blocker, inhibitor; biochemical pActivity 4.0
- SCN11A (sodium voltage-gated channel alpha subunit 11): blocker; drug target
- SCN1A (sodium voltage-gated channel alpha subunit 1): biochemical pActivity 4.25
- SCN9A (sodium voltage-gated channel alpha subunit 9): blocker, inhibitor; biochemical pActivity 4.54
- BLM (BLM RecQ like helicase): biochemical pActivity 8.49
- MC4R (melanocortin 4 receptor): biochemical pActivity 4.64
- SCN8A (sodium voltage-gated channel alpha subunit 8): blocker; drug target
- AMPC: biochemical pActivity 6.45
- LMNA (lamin A/C): biochemical pActivity 5.35
- MC3R (melanocortin 3 receptor): biochemical pActivity 4.64
- CYP3A4 (cytochrome P450 family 3 subfamily A member 4): biochemical pActivity 5.7
- ALDH1A1 (aldehyde dehydrogenase 1 family member A1): biochemical pActivity 6.05
- GAA (alpha glucosidase): biochemical pActivity 4.25
- CHRM1 (cholinergic receptor muscarinic 1): biochemical pActivity 4.68
